microRNA set: estrogen receptor binding
Species: Mus musculus
Database: miEAA, miRPathDB GO Molecular function mature

microRNAs (12):
- mmu-miR-135a-5p
- mmu-miR-135b-5p
- mmu-miR-23a-3p
- mmu-miR-23b-3p
- mmu-miR-34a-5p
- mmu-miR-34c-5p
- mmu-miR-449a-5p
- mmu-miR-449b
- mmu-miR-449c-5p
- mmu-miR-511-5p
- mmu-miR-532-5p
- mmu-miR-582-5p
